Organism: Homo sapiens
Source: miEAA, NPInter mature

microRNAs (93):
- hsa-miR-103a-2-5p
- hsa-miR-106b-3p
- hsa-miR-107
- hsa-miR-1182
- hsa-miR-1245a
- hsa-miR-1258
- hsa-miR-125a-3p
- hsa-miR-1286
- hsa-miR-1302
- hsa-miR-137-3p
- hsa-miR-144-3p
- hsa-miR-15a-3p
- hsa-miR-15b-3p
- hsa-miR-16-1-3p
- hsa-miR-16-2-3p
- hsa-miR-183-3p
- hsa-miR-186-3p
- hsa-miR-1911-3p
- hsa-miR-1912-3p
- hsa-miR-195-3p
- hsa-miR-1972
- hsa-miR-200b-3p
- hsa-miR-200c-3p
- hsa-miR-205-3p
- hsa-miR-205-5p
- hsa-miR-20b-3p
- hsa-miR-2116-3p
- hsa-miR-22-3p
- hsa-miR-222-3p
- hsa-miR-224-3p
- hsa-miR-2278
- hsa-miR-297
- hsa-miR-300
- hsa-miR-302c-3p
- hsa-miR-3119
- hsa-miR-3125
- hsa-miR-3136-5p
- hsa-miR-3143
- hsa-miR-3145-3p
- hsa-miR-3155a
- hsa-miR-3163
- hsa-miR-3171
- hsa-miR-3177-3p
- hsa-miR-329-3p
- hsa-miR-335-3p
- hsa-miR-33a-3p
- hsa-miR-342-3p
- hsa-miR-34b-3p
- hsa-miR-34c-3p
- hsa-miR-362-3p
- hsa-miR-369-3p
- hsa-miR-373-3p
- hsa-miR-374b-3p
- hsa-miR-381-3p
- hsa-miR-384
- hsa-miR-424-3p
- hsa-miR-4277
- hsa-miR-4279
- hsa-miR-429
- hsa-miR-448
- hsa-miR-466
- hsa-miR-484
- hsa-miR-495-3p
- hsa-miR-497-3p
- hsa-miR-499a-3p
- hsa-miR-510-5p
- hsa-miR-520a-3p
- hsa-miR-521
- hsa-miR-522-3p
- hsa-miR-525-3p
- hsa-miR-544a
- hsa-miR-545-3p
- hsa-miR-548m
- hsa-miR-549a-3p
- hsa-miR-556-3p
- hsa-miR-567
- hsa-miR-576-3p
- hsa-miR-577
- hsa-miR-593-3p
- hsa-miR-603
- hsa-miR-607
- hsa-miR-616-3p
- hsa-miR-621
- hsa-miR-641
- hsa-miR-651-5p
- hsa-miR-660-5p
- hsa-miR-758-3p
- hsa-miR-760
- hsa-miR-892a
- hsa-miR-922
- hsa-miR-93-3p
- hsa-miR-940
- hsa-miR-941

microRNA set: ENPP4
